Organism: Xenopus laevis
Source: Alliance of Genome Resources disease annotations
Evidence codes: IEA electronic annotation

Associated genes (1):
- polg.L (polymerase (DNA) gamma, catalytic subunit L homeolog): implicated via orthology, IEA based on POLG (Hsa)

Disease: sensory ataxic neuropathy, dysarthria, and ophthalmoparesis
A mitochondrial metabolism disease characterized by mitochondrial dysfunction resulting in adult onset of sensory ataxic neuropathy, dysarthria, and progressive external ophthalmoparesis that has material basis in homozygous or compound heterozygous mutation in POLG on 15q26.1.
Identifier: DOID:0111276
Synonyms: ataxia neuropathy spectrum; ATAXIA NEUROPATHY SPECTRUM DISORDERS; autosomal recessive sensory ataxic neuropathy with mitochondrial DNA deletions; EPM5; MIRAS; mitochondrial recessive ataxia syndrome
Parent terms: is a autosomal recessive disease; is a motor peripheral neuropathy; is a ophthalmoplegia; is a mitochondrial metabolism disease; is a progressive myoclonus epilepsy; is a Dysarthria
